# negative regulation of flocculation

Organism: Candida tropicalis MYA-3404
Source: Gene Ontology annotations
Aspect: biological process
Evidence codes: IEA electronic annotation

Any process that decreases the rate, frequency or extent of the non-sexual aggregation of single-celled organisms.

Genes annotated directly: acts upstream of or within, IEA (6):
SFL2, GAL10, CRK1, PGA13, TPS2, CHS7

Identifier: GO:0060257
Parent terms: is a negative regulation of cell-cell adhesion; is a regulation of flocculation
Regulates: negatively regulates flocculation
